# histone octamer slider activity

Organism: Macaca mulatta
Source: Gene Ontology annotations
Aspect: molecular function
Evidence codes: IEA electronic annotation

A chromatin remodeler activity that slides core histone octamers along chromosomal DNA.

Genes annotated directly (2):
- RSF1 (remodeling and spacing factor 1): enables, IEA
- SMARCA5 (SWI/SNF related, matrix associated, actin dependent regulator of chromatin, subfamily a, member 5): enables, IEA

Further genes annotated to more specific terms (4):
SMARCA1 SMARCA2 SMARCA4 SMARCAD1

Identifier: GO:0140751
Synonyms: histone octamer sliding activity
Parent terms: is a ATP-dependent chromatin remodeler activity
Child terms with annotated genes: nucleosome array spacer activity (5)
